neuronal action potential
Homo sapiens, miEAA, miRPathDB GO Biological process mature

microRNAs (2):
- hsa-miR-3201
- hsa-miR-4791
